regulation of circadian sleep/wake cycle, wakefulness
Mus musculus, Gene Ontology annotations

Any process that modulates the rate, frequency, or extent of the wakeful phase of the circadian sleep/wake cycle. The wakeful phase is the part of the circadian sleep/wake cycle where the organism is not asleep.

Identifier: GO:0010840
Parent terms: is a regulation of circadian sleep/wake cycle
Regulates: regulates circadian sleep/wake cycle, wakefulness
Child terms with annotated genes: positive regulation of circadian sleep/wake cycle, wakefulness (5); negative regulation of circadian sleep/wake cycle, wakefulness (2)
Aspect: biological process
Evidence codes: IEA electronic annotation; IMP mutant phenotype; ISO sequence orthology; ISS sequence or structural similarity

Genes annotated directly (5):
- Ptger2 (prostaglandin E receptor 2 (subtype EP2)): involved in, ISO; IEA
- Ptger4 (prostaglandin E receptor 4 (subtype EP4)): involved in, ISO
- Ptger3 (prostaglandin E receptor 3 (subtype EP3)): involved in, ISO
- Cartpt (CART prepropeptide): involved in, ISO; IEA
- Hcrtr2 (hypocretin (orexin) receptor 2): involved in, IMP PMID:12797957; ISS

Further genes annotated to more specific terms (5):
- Uts2r (urotensin 2 receptor)
- Uts2 (urotensin 2)
- Nps (neuropeptide S)
- Ptger1 (prostaglandin E receptor 1 (subtype EP1))
- Nlgn1 (neuroligin 1)
